Organism: Homo sapiens
Source: Harmonizome dataset DISEASES Text-mining Gene-Disease Association Evidence Scores
Set type: disease
Association: gene-disease associations from automated text-mining of biomedical literature
Measurement: association by text-mining

Genes (54):
- SAGE1 (sarcoma antigen 1)
- SALL4 (spalt like transcription factor 4)
- CT45A1 (cancer/testis antigen family 45 member A1)
- MAGEA4 (MAGE family member A4)
- NANOS2 (nanos C2HC-type zinc finger 2)
- MAGEC1 (MAGE family member C1)
- GAGE12G (G antigen 12G)
- GAGE12I (G antigen 12I)
- NANOS3 (nanos C2HC-type zinc finger 3)
- CTAG1A (cancer/testis antigen 1A)
- ALPP (alkaline phosphatase, placental)
- ALPG (alkaline phosphatase, germ cell)
- ALPL (alkaline phosphatase, biomineralization associated)
- CTAG1B (cancer/testis antigen 1B)
- GAGE12F (G antigen 12F)
- DDX3Y (DEAD-box helicase 3 Y-linked)
- PTPRC (protein tyrosine phosphatase receptor type C)
- NXF2 (nuclear RNA export factor 2)
- NXF2B (nuclear RNA export factor 2B)
- SYCP1 (synaptonemal complex protein 1)
- STRA8 (stimulated by retinoic acid 8)
- DMRT1 (doublesex and mab-3 related transcription factor 1)
- CYP26B1 (cytochrome P450 family 26 subfamily B member 1)
- GAGE1 (G antigen 1)
- DNMT3L (DNA methyltransferase 3 like)
- AFP (alpha fetoprotein)
- CDKN2D (cyclin dependent kinase inhibitor 2D)
- NUTM1 (NUT midline carcinoma family member 1)
- PTPN13 (protein tyrosine phosphatase non-receptor type 13)
- ADGRA3 (adhesion G protein-coupled receptor A3)
- POU5F1B (POU class 5 homeobox 1B)
- BAK1 (BCL2 antagonist/killer 1)
- ENO2 (enolase 2)
- POU5F1 (POU class 5 homeobox 1)
- DDX19B (DEAD-box helicase 19B)
- NR5A1 (nuclear receptor subfamily 5 group A member 1)
- FGFR3 (fibroblast growth factor receptor 3)
- CCNA2 (cyclin A2)
- LIPE (lipase E, hormone sensitive type)
- FADD (Fas associated via death domain)
- MAGEA3 (MAGE family member A3)
- DNMT3B (DNA methyltransferase 3 beta)
- DNMT3A (DNA methyltransferase 3 alpha)
- CSH1 (chorionic somatomammotropin hormone 1)
- PAX8 (paired box 8)
- CSH2 (chorionic somatomammotropin hormone 2)
- XPA (XPA, DNA damage recognition and repair factor)
- GPC3 (glypican 3)
- KITLG (KIT ligand)
- KIT (KIT proto-oncogene, receptor tyrosine kinase)
- NANOG (Nanog homeobox)
- CDX2 (caudal type homeobox 2)
- MNX1 (motor neuron and pancreas homeobox 1)
- MAP2 (microtubule associated protein 2)

Gene set: spermatocytoma
